CUP9 (Cup9p)
Saccharomyces cerevisiae, TFLink, small-scale evidence

Targets (6):
- BAP2 (branched-chain amino acid permease BAP2): tag visualisation by enzyme assay [Yeastract]; PMID 11489133, 24170807
- DAL5 (allantoate permease): reverse transcription pcr [Yeastract]; PMID 17693598, 24170807
- OPT2 (Opt2p): reverse transcription pcr [Yeastract]; PMID 17005992, 24170807
- PTR2 (Ptr2p): chromatin immunoprecipitation array,northern blot,reverse transcription pcr,tag visualisation by enzyme assay [Yeastract]; PMID 15343339, 17693598, 11489133, 18708352, 24170807, 17005992 and 1 more
- SIR2 (NAD-dependent histone deacetylase SIR2): western blot [Yeastract]; PMID 24170807, 25384977
- YFR057W (uncharacterized protein): quantitative reverse transcription pcr [Yeastract]; PMID 24170807, 25384977
